protein localization to actin cytoskeleton
Rattus norvegicus, Gene Ontology annotations

A process in which a protein is transported to, or maintained in, the location of an actin cytoskeleton.

Identifier: GO:1903119
Synonyms: protein localisation in actin cytoskeleton; protein localisation to actin cytoskeleton; protein localization in actin cytoskeleton
Parent terms: is a protein localization to cytoskeleton
Child terms with annotated genes: protein localization to microvillus (2)
Aspect: biological process
Evidence codes: IBA biological aspect of ancestor; IMP mutant phenotype

Genes annotated directly (1):
- Ppp1r9b (protein phosphatase 1, regulatory subunit 9B): involved in, IMP PMID:18216290

Genes annotated directly: involved in, IBA (4):
Cttnbp2nl, Filip1, Filip1l, Luzp1

Further genes annotated to more specific terms (2):
- Anks4b (ankyrin repeat and sterile alpha motif domain containing 4B)
- Ush1c (USH1 protein network component harmonin)
